Organism: Mus musculus (genes given as human orthologs)
Source: Harmonizome dataset JASPAR Predicted Mouse Transcription Factor Targets 2025
Set type: transcription factor
Association: target gene-transcription factor associations predicted using known transcription factor binding site motifs
Measurement: association by computational motif search

Genes (46):
- PRAMEF7 (PRAME family member 7)
- DEFA6 (defensin alpha 6)
- SCN2B (sodium voltage-gated channel beta subunit 2)
- H2BC13 (H2B clustered histone 13)
- SYCP3 (synaptonemal complex protein 3)
- RBMY1D (RNA binding motif protein Y-linked family 1 member D)
- MAGEB6 (MAGE family member B6)
- DSG1 (desmoglein 1)
- SPIN2B (spindlin family member 2B)
- ADH7 (alcohol dehydrogenase 7 (class IV), mu or sigma polypeptide)
- TIMM17B (translocase of inner mitochondrial membrane 17B)
- SPAG1 (sperm associated antigen 1)
- PQBP1 (polyglutamine binding protein 1)
- OR8K3 (olfactory receptor family 8 subfamily K member 3 (gene/pseudogene))
- PRL (prolactin)
- SCIN (scinderin)
- VN1R5 (vomeronasal 1 receptor 5 (gene/pseudogene))
- DDX42 (DEAD-box helicase 42)
- ABHD11 (abhydrolase domain containing 11)
- MOCS3 (molybdenum cofactor synthesis 3)
- HNRNPA2B1 (heterogeneous nuclear ribonucleoprotein A2/B1)
- NAA38 (N-alpha-acetyltransferase 38, NatC auxiliary subunit)
- SMCHD1 (structural maintenance of chromosomes flexible hinge domain containing 1)
- SPPL2A (signal peptide peptidase like 2A)
- NRDE2 (NRDE-2, necessary for RNA interference, domain containing)
- CBX3 (chromobox 3)
- DPM1 (dolichyl-phosphate mannosyltransferase subunit 1, catalytic)
- SERINC1 (serine incorporator 1)
- CDK11A (cyclin dependent kinase 11A)
- ACSF3 (acyl-CoA synthetase family member 3)
- SAR1A (secretion associated Ras related GTPase 1A)
- RTN3 (reticulon 3)
- GMPPB (GDP-mannose pyrophosphorylase B)
- MTR (5-methyltetrahydrofolate-homocysteine methyltransferase)
- NUDT6 (nudix hydrolase 6)
- UBE2S (ubiquitin conjugating enzyme E2 S)
- SRP54 (signal recognition particle 54)
- EIF3D (eukaryotic translation initiation factor 3 subunit D)
- SULT2A1 (sulfotransferase family 2A member 1)
- IFT172 (intraflagellar transport 172)
- OR14C36 (olfactory receptor family 14 subfamily C member 36)
- TGIF2LY (TGFB induced factor homeobox 2 like Y-linked)
- CDR2L (cerebellar degeneration related protein 2 like)
- TAF7 (TATA-box binding protein associated factor 7)
- RAB10 (RAB10, member RAS oncogene family)
- AFG2A (AAA ATPase AFG2A)

Gene list: Gmeb1
glucocorticoid modulatory element binding protein 1. This gene encodes a member of KDWK gene family which associates with GMEB2 protein. The GMEB1-GMEB2 complex is essential for parvovirus DNA replication. Studies in rat for a similar gene suggest that this gene's role is to modulate the transactivation of the glucocorticoid receptor when it is bound to glucocorticoid response elements. Two alternative spliced transcript variants encoding different isoforms exist. [provided by RefSeq, Feb 2011] (NCBI Entrez Gene Database, 10691)
Link: https://ncbi.nlm.nih.gov/gene/56809
